mitochondrial membrane
Candida parapsilosis CDC317, Gene Ontology annotations

Either of the lipid bilayers that surround the mitochondrion and form the mitochondrial envelope.

Identifier: GO:0031966
Parent terms: is a organelle membrane; part of mitochondrial envelope
Child terms with annotated genes: mitochondrial outer membrane (3); mitochondrial inner membrane (11)
Aspect: cellular component
Evidence codes: IEA electronic annotation

Genes annotated directly: located in, IEA (5):
- CPAR2_200030 (uncharacterized protein)
- PEL1 (CDP-diacylglycerol--glycerol-3-phosphate 3-phosphatidyltransferase)
- MSS51 (Mss51p)
- cox2 (cytochrome oxidase subunit 2)
- CPAR2_101570 (protoheme IX farnesyltransferase)

Further genes annotated to more specific terms (13):
CPAR2_104740, CPAR2_109260, CPAR2_200190, CPAR2_200420, CPAR2_205600, CPAR2_211490, CPAR2_403720, CPAR2_407590, CPAR2_701740, CPAR2_801940, CPAR2_804530, RIP1, TOM40
